Relations of Homo sapiens DDAH1 in curated interaction databases, through Pathway Commons

DDAH1 interacts with ADA (BioGRID) [PMID 31536960]; AFG1L (BioGRID) [PMID 27499296]; AFTPH (BioGRID) [PMID 33961781]; APBB1 (IntAct) [PMID 24284412]; APEX1 (BioGRID) [PMID 28986522]; APOOL (BioGRID) [PMID 27499296]; ARCN1 (BioGRID) [PMID 31536960]; ATP5F1A (BioGRID) [PMID 27499296]; BOLA3 (BioGRID) [PMID 27499296]; CALM1 (BioGRID) [PMID 15840729]; CALM2 (BioGRID) [PMID 15840729]; CALM3 (BioGRID) [PMID 15840729]; CD69 (BioGRID) [PMID 33961781]; CLIC1 (BioGRID) [PMID 31536960]; CLIC3 (BioGRID) [PMID 35831314]; CLIC4 (BioGRID) [PMID 31536960]; CMPK1 (BioGRID) [PMID 31536960]; CUL4A (BioGRID) [PMID 32235678]; DDAH2 (IntAct/BioGRID) [PMID 26186194, 28514442, 33961781]; ELAVL1 (BioGRID) [PMID 19322201]; EPB41L2 (BioGRID) [PMID 33961781]; FEN1 (BioGRID) [PMID 31536960]; FGB (IntAct/BioGRID) [PMID 28514442]; FSD1 (IntAct/BioGRID) [PMID 28514442]; GLOD4 (BioGRID) [PMID 31536960].
DDAH1 interacts with HDHD3 (BioGRID) [PMID 31536960]; HINT2 (BioGRID) [PMID 31536960]; IQCB1 (IntAct/BioGRID) [PMID 21565611]; LACTB2 (BioGRID) [PMID 31536960]; LYRM4 (BioGRID) [PMID 27499296]; MAPT (IntAct) [PMID 35063084]; MOV10 (BioGRID) [PMID 22658674]; NDFIP2 (BioGRID) [PMID 33961781]; NDUFAB1 (BioGRID) [PMID 31536960]; NENF (BioGRID) [PMID 31536960]; NME2 (BioGRID) [PMID 33961781]; NXF1 (BioGRID) [PMID 22658674]; OBSL1 (BioGRID) [PMID 31343991]; PARK7 (BioGRID) [PMID 31536960]; PDP1 (BioGRID) [PMID 31536960]; PGLS (BioGRID) [PMID 31536960]; PSMD10 (IntAct/BioGRID) [PMID 24338975]; RETREG1 (IntAct/DIP) [PMID 26040720]; STING1 (BioGRID) [PMID 33961781]; TRIM25 (BioGRID) [PMID 29117863]; TRIM67 (BioGRID) [PMID 36215168]; UCHL1 (BioGRID) [PMID 31536960]; VCP (BioGRID) [PMID 29540532]; ZRANB1 (BioGRID) [PMID 35944360].